Set: positive regulation of acute inflammatory response
Species: Homo sapiens
Database: Harmonizome dataset GO Biological Process Annotations
Description: Any process that activates or increases the frequency, rate, or extent of an acute inflammatory response. (Gene Ontology, GO_0002675)
Link: http://amigo.geneontology.org/amigo/term/GO:0002675
Set type: biological process
Association: gene-biological process associations from curated gene annotations
Measurement: association by literature curation

Genes (25):
- ZP3 (zona pellucida glycoprotein 3)
- FCER1A (Fc epsilon receptor Ia)
- OSM (oncostatin M)
- IL6ST (interleukin 6 cytokine family signal transducer)
- TAC1 (tachykinin precursor 1)
- TNF (tumor necrosis factor)
- PTGER3 (prostaglandin E receptor 3)
- FCER1G (Fc epsilon receptor Ig)
- CNR1 (cannabinoid receptor 1)
- IL1B (interleukin 1 beta)
- CREB3L3 (cAMP responsive element binding protein 3 like 3)
- NPY5R (neuropeptide Y receptor Y5)
- CCR7 (C-C motif chemokine receptor 7)
- KLKB1 (kallikrein B1)
- TNFRSF11A (TNF receptor superfamily member 11a)
- PTGS2 (prostaglandin-endoperoxide synthase 2)
- IL6 (interleukin 6)
- FFAR3 (free fatty acid receptor 3)
- FFAR2 (free fatty acid receptor 2)
- C3 (complement C3)
- TNFSF11 (TNF superfamily member 11)
- PIK3CG (phosphatidylinositol-4,5-bisphosphate 3-kinase catalytic subunit gamma)
- OSMR (oncostatin M receptor)
- ADAM8 (ADAM metallopeptidase domain 8)
- F12 (coagulation factor XII)
